Organism: Homo sapiens
Source: miEAA, MNDR precursor

microRNAs (12):
- hsa-mir-1184-1
- hsa-mir-124-2
- hsa-mir-124-3
- hsa-mir-151a
- hsa-mir-1972-1
- hsa-mir-203a
- hsa-mir-371a
- hsa-mir-451a
- hsa-mir-486-1
- hsa-mir-509-1
- hsa-mir-663a
- hsa-mir-664a

microRNA set: Atrial Fibrillation
